Organism: Homo sapiens
Source: Gene Ontology annotations
Aspect: biological process
Evidence codes: IBA biological aspect of ancestor; IEA electronic annotation; TAS traceable author statement

Genes annotated directly (3):
- GNE (glucosamine (UDP-N-acetyl)-2-epimerase/N-acetylmannosamine kinase): involved in, IEA
- SLC35A3 (solute carrier family 35 member A3): involved in, TAS PMID:10393322
- B4GALNT2 (beta-1,4-N-acetyl-galactosaminyltransferase 2 (SID blood group)): involved in, IBA

Further genes annotated to more specific terms (10):
AMDHD2, GFPT1, GFPT2, GNPDA1, GNPDA2, GNPNAT1, NAGK, PGM3, UAP1, UAP1L1

GO term: UDP-N-acetylglucosamine metabolic process
The chemical reactions and pathways involving UDP-N-acetylglucosamine, a substance composed of N-acetylglucosamine, a common structural unit of oligosaccharides, in glycosidic linkage with uridine diphosphate.
Identifier: GO:0006047
Synonyms: UDP-N-acetylglucosamine metabolism
Parent terms: is a amino sugar metabolic process; is a nucleotide-sugar metabolic process
Child terms with annotated genes: UDP-N-acetylglucosamine biosynthetic process (10)
